Organism: Xenopus tropicalis
Source: Alliance of Genome Resources disease annotations
Evidence codes: IEA electronic annotation

Associated genes (1):
- tnnt2 (troponin T2, cardiac type): implicated via orthology, IEA based on TNNT2 (Hsa)

Disease: familial restrictive cardiomyopathy 3
A restrictive cardiomyopathy that has material basis in heterozygous mutation in the TNNT2 gene on chromosome 1q32.1.
Identifier: DOID:0111427
Synonyms: RCM3; restrictive cardiomyopathy 3
Parent terms: is a restrictive cardiomyopathy
